Acrodysostosis 2, with or without Hormone Resistance
Rattus norvegicus, Rat Genome Database disease ontology annotations

Identifier: DOID:9002649
Synonyms: ACRDYS2; PDE4D-related condition
Parent terms: is a acrodysostosis
Evidence codes: ISO sequence orthology

Genes annotated directly (1):
- Pde4d (phosphodiesterase 4D): ISO from OMIM; ISO from ClinVar PMID:15025561
